Organism: Homo sapiens
Source: Harmonizome dataset Roadmap Epigenomics Histone Modification Site Profiles
Set type: histone modification site profile
Association: gene-histone modification site profile associations by modification of histone near gene in cell or tissue
Measurement: histone DNA-binding by ChIP-seq

Genes (2163):
A2M, AACS, AAMDC, AARD, AARSD1, AASDH, AASS, ABAT, ABCA15P, ABCA17P, ABCA3, ABCA5, ABCB10, ABCB7, ABCC13, ABCC2, ABCC4, ABCC6, ABCD1, ABCD2, ABCD3, ABCE1, ABCG1, ABCG2, ABCG4,
ABHD1, ABHD12, ABHD12B, ABHD17B, ABHD18, ABHD6, ABI3, ABITRAM, ABL2, ABLIM1, ABLIM2, ABRAXAS1, ABT1, ABTB1, ABTB2, ACAA1, ACACA, ACAD10, ACAD11, ACAD8, ACAD9, ACADL, ACADSB, ACAN, ACAT2,
ACBD4, ACBD5, ACBD7, ACCS, ACHE, ACIN1, ACMSD, ACO2, ACOT1, ACOT12, ACOT13, ACOT4, ACOT7, ACOT8, ACOX1, ACOX2, ACP1, ACP2, ACRBP, ACSF2, ACSM3, ACTA2, ACTL6A, ACTN1, ACTN2,
ACTR1A, ACTR3C, ACTR6, ACVR1C, ACVR2B, ACY3, ACYP1, ACYP2, ADA, ADAM11, ADAM15, ADAM22, ADAM23, ADAM32, ADAM5, ADAM9, ADAMTS10, ADAMTS16, ADAMTS17, ADAMTS18, ADAMTS20, ADAMTS3, ADAMTSL5, ADARB1, ADCK1,
ADCY1, ADCY2, ADGB, ADGRB3, ADGRD2, ADGRG6, ADGRL1, ADH1C, ADH5, ADM, ADORA2A-AS1, ADPGK, ADPRM, ADRA1B, ADRA2A, ADTRP, AFAP1L1, AFG3L1P, AFMID, AFTPH, AGA, AGBL4, AGBL5, AGGF1, AGK,
AGMAT, AGO3, AGPAT5, AGT, AGTPBP1, AHCTF1, AHI1, AHSA1, AIF1L, AIFM1, AIG1, AIMP1, AIMP2, AIRIM, AK7, AK8, AK9, AKAP1, AKAP10, AKAP5, AKAP7, AKR1B1, AKR1B10, AKR1C2, AKR1C3,
AKR1E2, AKR7A3, AKT1S1, AKT3, ALAS1, ALDH1A1, ALDH1A2, ALDH1L1, ALDH2, ALDH3A2, ALDH4A1, ALDH5A1, ALDH6A1, ALDOA, ALDOC, ALG10, ALG10B, ALG11, ALG12, ALG14, ALG2, ALG3, ALG6, ALG8, ALKAL1,
ALKBH4, ALKBH6, ALOX12, ALOX5, ALS2CL, ALYREF, AMDHD1, AMER1, AMER2, AMIGO1, AMIGO2, AMMECR1L, AMOT, AMZ2, AMZ2P1, ANAPC1, ANAPC10, ANAPC11, ANAPC16, ANAPC7, ANG, ANK3, ANKDD1A, ANKEF1, ANKFY1,
ANKHD1, ANKHD1-EIF4EBP3, ANKIB1, ANKLE1, ANKLE2, ANKMY2, ANKRA2, ANKRD11, ANKRD16, ANKRD18A, ANKRD18B, ANKRD18DP, ANKRD19P, ANKRD20A5P, ANKRD22, ANKRD26, ANKRD26P3, ANKRD27, ANKRD28, ANKRD29, ANKRD30BL, ANKRD31, ANKRD34B, ANKRD36, ANKRD36B,
ANKRD36BP2, ANKRD37, ANKRD40, ANKRD44, ANKRD45, ANKRD49, ANKRD53, ANKRD6, ANKRD63, ANKRD9, ANKS1A, ANKS1B, ANKS3, ANKZF1, ANO10, ANO3, ANO4, ANO5, ANO8, ANP32B, ANTKMT, AOPEP, AP1AR, AP1B1, AP1G2,
AP1S2, AP1S3, AP2A2, AP3B2, AP3S1, AP4B1, AP4S1, AP5M1, AP5S1, APAF1, APBA3, APBB1, APBB2, APBB3, APCDD1L, APEH, APEX1, APEX2, APH1B, APIP, APLF, APLN, APMAP, APOBEC3B, APOBEC3G,
APOE, APOL3, APOM, APOO, APOOL, APRT, APTX, AQP11, AQP3, AQP5, AQP7, ARAP1, ARAP2, ARB2A, AREL1, ARFGAP1, ARFGEF3, ARFIP2, ARFRP1, ARG2, ARHGAP1, ARHGAP11A, ARHGAP20, ARHGAP26, ARHGAP33,
ARHGAP42, ARHGAP5, ARHGAP6, ARHGDIB, ARHGEF10, ARHGEF10L, ARHGEF18, ARHGEF28, ARHGEF37, ARHGEF39, ARHGEF5, ARHGEF9, ARID3A, ARID3B, ARID4A, ARID4B, ARID5B, ARIH2, ARIH2OS, ARL1, ARL15, ARL16, ARL2, ARL2-SNX15, ARL2BP,
ARL3, ARL4A, ARL6, ARL6IP1, ARL6IP6, ARMC1, ARMC10, ARMC3, ARMC5, ARMC6, ARMC7, ARMH1, ARMH4, ARNT2, ARPC1B, ARPC4, ARPC4-TTLL3, ARPIN, ARPIN-AP3S2, ARRDC1-AS1, ARSA, ARSD, ARSK, ART5, ARTN,
ARV1, ARVCF, AS3MT, ASAH2B, ASB13, ASB16, ASB16-AS1, ASB2, ASB4, ASB7, ASB8, ASB9, ASCC2, ASF1A, ASH1L, ASNS, ASPHD1, ASPHD2, ASPN, ASPSCR1, ASTE1, ASTN2, ASXL3, ATAD3A, ATE1,
ATF1, ATF2, ATF5, ATF6, ATF6B, ATG10, ATG12, ATG2A, ATG3, ATG4B, ATG4C, ATG4D, ATG9A, ATM, ATOH1, ATOSA, ATP11A, ATP12A, ATP1A1-AS1, ATP1A3, ATP1B1, ATP1B2, ATP1B3, ATP2C1, ATP5F1C,
ATP5MC1, ATP5MC2, ATP5ME, ATP5PB, ATP5PD, ATP6AP1, ATP6V0D1, ATP6V1A, ATP6V1C2, ATP6V1D, ATP8A2, ATP8B2, ATP8B3, ATP9B, ATPAF1, ATRNL1, ATRX, ATXN7, ATXN7L2, AUNIP, AUP1, AURKA, AURKAIP1, AURKB, AVEN,
AVPI1, AVPR1B, AXDND1, AXIN1, B3GALNT2, B3GALT2, B3GNT3, B3GNT4, B4GALNT1, B4GALNT3, B4GALNT4, B9D1, B9D2, BABAM2, BACE1, BACE2, BAG1, BAHD1, BANF1, BANK1, BATF2, BATF3, BBLN, BBOF1, BBS12,
BBS4, BBS5, BCAM, BCAN, BCAP31, BCAS2, BCAS3, BCAT2, BCCIP, BCHE, BCKDHA, BCKDHB, BCKDK, BCL2, BCL2L12, BCL9, BCL9L, BCO1, BCO2, BCS1L, BEAN1, BEND4, BEND5, BEND6, BET1L,
BEX2, BEX5, BGN, BHLHE22, BHMT, BHMT2, BICD1, BICD2, BICDL1, BICRAL, BIK, BKGD, BLCAP, BLM, BLNK, BLVRA, BLVRB, BLZF1, BMAL2, BMF, BMP3, BMP8A, BMPR1A, BMPR1B, BMS1,
BMS1P4, BNC1, BNIP3, BOC, BOD1L1, BOK, BOK-AS1, BOLA1, BOLA3, BOLA3-DT, BOLL, BORA, BPHL, BRAP, BRCA1, BRD7, BRD8, BRF1, BRF2, BRINP2, BRIX1, BRME1, BRMS1L, BRPF1, BRSK2,
BSCL2, BSDC1, BSN, BSN-DT, BST1, BST2, BTAF1, BTBD3, BTBD6, BTBD8, BTBD9, BTD, BTF3L4, BTN3A1, BTN3A2, BUB1, BUD13, BUD31, BZW2, C10orf53, C10orf67, C11ORF48, C11orf52, C11orf65, C12orf42,
C12orf56, C12orf60, C14orf119, C14orf39, C14orf93, C15orf40, C16orf46, C16orf95, C17orf100, C17orf107, C18ORF21, C18orf54, C19orf25, C19orf38, C19orf44, C19orf47, C19orf73, C1GALT1C1, C1orf174, C1orf53, C1orf74, C1QL1, C1QL4, C1QTNF1, C1QTNF2,
C1QTNF6, C1RL-AS1, C20orf141, C21orf58, C22orf23, C2CD4B, C2CD4C, C2CD5, C2orf42, C2orf68, C2orf76, C3AR1, C3orf52, C3orf62, C3orf70, C3orf80, C4orf33, C4orf36, C4orf46, C4orf51, C5orf15, C5orf22, C5orf34, C5orf52, C5orf63,
C6orf118, C6orf52, C7orf25, C7orf57, C8G, C8orf33, C8orf48, C8orf82, C9orf163, C9orf40, C9orf43, C9orf78, C9orf85, CA11, CA13, CA2, CA3, CA5B, CA8, CABCOCO1, CABYR, CACFD1, CACHD1, CACNA1D, CACNA1G,
CACNA2D2, CACNA2D3, CACNB2, CACNB4, CACNG4, CAD, CADM2, CADM4, CADPS2, CALB1, CALB2, CALCRL, CAMK1, CAMK2N2, CAMK4, CAMKMT, CAMLG, CAMSAP1, CAMTA1, CAND2, CANX, CAP2, CAPN10, CAPN15, CAPN6,
CAPRIN2, CAPS2, CARS1, CASC3, CASK, CASP12, CASP6, CASP8, CASP8AP2, CASS4, CASTOR1, CASZ1, CAT, CATSPERE, CATSPERT, CBFA2T2, CBL, CBLN2, CBX2, CBX7, CBX8, CBY1, CC2D1A, CC2D2A, CC2D2B,
CCBE1, CCDC102A, CCDC121, CCDC124, CCDC134, CCDC137, CCDC138, CCDC144BP, CCDC149, CCDC15, CCDC150, CCDC152, CCDC157, CCDC160, CCDC163, CCDC167, CCDC169, CCDC169-SOHLH2, CCDC170, CCDC171, CCDC175, CCDC178, CCDC180, CCDC181, CCDC184,
CCDC185, CCDC22, CCDC24, CCDC28A, CCDC28B, CCDC3, CCDC34, CCDC38, CCDC39, CCDC43, CCDC57, CCDC6, CCDC62, CCDC63, CCDC68, CCDC7, CCDC74B, CCDC81, CCDC83, CCDC85B, CCDC88C, CCDC93, CCDC97, CCKBR, CCL3,
CCL7, CCN1, CCN2, CCNA1, CCNB2, CCND1, CCND3, CCNE1, CCNE2, CCNF, CCNI2, CCNJL, CCNK, CCNL2, CCNQ, CCPG1, CCRL2, CCSAP, CCSER1, CCT5, CCT6A, CCT6A2P, CCT7, CCZ1, CCZ1B,
CD24, CD274, CD320, CD82, CD8A, CD99L2, CDA, CDADC1, CDC123, CDC23, CDC25A, CDC26, CDC37, CDC37L1, CDC42BPB, CDC42BPG, CDC42EP2, CDC42EP5, CDC42SE1, CDC42SE2, CDCA5, CDCA7, CDCP2, CDH18, CDH24,
CDH9, CDHR1, CDK10, CDK18, CDK2, CDK2AP1, CDK5R1, CDK5R2, CDK5RAP1, CDK5RAP2, CDKAL1, CDKL1, CDKL2, CDKL5, CDNF, CDS1, CDT1, CDYL2, CEACAM1, CEBPZ, CECR2, CELF6, CELSR2, CELSR3, CENATAC,
CENPA, CENPE, CENPH, CENPK, CENPL, CENPN, CENPO, CENPP, CENPU, CEP104, CEP126, CEP131, CEP135, CEP152, CEP162, CEP19, CEP250, CEP290, CEP41, CEP55, CEP57, CEP63, CEP70, CEP72, CEP76,
CEP78, CEP83, CEP89, CERCAM, CERK, CERS4, CERS5, CERS6, CES1, CES1P1, CES4A, CETN3, CETP, CFAP100, CFAP119, CFAP144, CFAP161, CFAP206, CFAP20DC, CFAP210, CFAP221, CFAP263, CFAP298, CFAP299, CFAP300,
CFAP36, CFAP410, CFAP418, CFAP43, CFAP44, CFAP46, CFAP57, CFAP61, CFAP65, CFAP70, CFAP73, CFAP90, CFAP95, CFDP1, CFL1, CFTR, CGGBP1, CGN, CGNL1, CH25H, CHAC1, CHAC2, CHAD, CHAF1B, CHCHD1,
CHCHD5, CHCHD6, CHD5, CHD9, CHDH, CHERP, CHFR, CHGB, CHI3L1, CHIC1, CHKB, CHKB-CPT1B, CHMP1A, CHMP4A, CHMP4C, CHMP5, CHN1, CHRDL1, CHRDL2, CHRNA5, CHRNA7, CHRNA9, CHRNB4, CHST10, CHST13,
CHST14, CHST4, CHST6, CHTF18, CHTF8, CHUK, CIAO1, CIAPIN1, CIB2, CIBAR1, CIDEA, CIDEB, CILP, CILP2, CIMIP2C, CIMIP5, CIMIP6, CINP, CIPC, CISH, CIT, CITED1, CKAP2, CKAP2L, CKMT2,
CLASP1, CLBA1, CLCN5, CLCN7, CLDN1, CLDN12, CLEC14A, CLHC1, CLIC3, CLIP1, CLIP2, CLIP3, CLMB, CLMN, CLN8, CLPSL2, CLPTM1L, CLSTN3, CLTA, CLTCL1, CLUHP3, CLVS2, CLXN, CLYBL, CMAHP,
CMKLR2, CMPK1, CMPK2, CMSS1, CMTM4, CMTM8, CMYA5, CNIH2, CNNM3, CNOT10, CNOT3, CNOT6L, CNPPD1, CNPY1, CNPY2, CNPY4, CNR1, CNST, CNTFR, CNTN5, CNTNAP2, CNTROB, COA4, COA5, COA6,
COASY, COBL, COBLL1, COCH, COG1, COG5, COG7, COG8, COL19A1, COL22A1, COL23A1, COL25A1, COL27A1, COL4A3, COL4A4, COL4A5, COL4A6, COL7A1, COL8A1, COLCA1, COMMD1, COMMD10, COMMD4, COMMD6, COMMD8,
COMMD9, COPE, COPG2, COPS2, COPS7A, COPZ1, COQ2, COQ3, COQ5, COQ8A, COQ9, CORIN, CORO1A, CORO1B, CORO2A, COX11, COX4I1, COX5A, COX5B, COX6A2, COX7A2, COXFA4L3, CPA4, CPEB1, CPLX1,
CPN2, CPNE2, CPNE4, CPNE7, CPNE8, CPSF7, CPT1A, CPT1C, CPTP, CPVL, CPXM1, CR1, CR1L, CR2, CRABP2, CRACR2A, CRACR2B, CRADD, CRAT, CRB1, CREB3L4, CREBRF, CREG1, CREG2, CRELD1,
CRELD2, CRIP3, CRIPT, CRISPLD1, CRTAC1, CRTAP, CRYBA2, CRYGD, CRYL1, CSGALNACT2, CSNK2A2, CSPG4, CSRNP3, CSRP2, CSTA, CSTF1, CSTF2, CSTPP1, CTDP1, CTDSPL, CTH, CTNNA2, CTNNBIP1, CTNND2, CTSC,
CTSF, CTSH, CTSK, CTSV, CTU1, CTU2, CTXN2, CUEDC1, CUL4A, CUX1, CWC15, CWC25, CWC27, CWF19L1, CWF19L2, CWH43, CXADR, CXCL14, CXCL16, CXCL3, CXCL5, CXCR4, CXorf58, CXXC1P1, CXXC4,
CYB561, CYB561D2, CYB5B, CYB5D1, CYB5R1, CYB5R2, CYB5R5, CYFIP1, CYFIP2, CYP24A1, CYP26A1, CYP2S1, CYP2U1, CYP39A1, CYP3A5, CYP4F11, CYP4F22, CYP4V2, CYP4X1, CYP7B1, CYRIB, CYTL1, CYYR1, DACH2, DAGLB,
DAP, DAPK2, DAPK3, DARS2, DAW1, DBF4, DBF4B, DBI, DBNDD1, DBT, DBX2, DCAF11, DCAF12L2, DCAF13, DCAF16, DCAF17, DCAF6, DCAKD, DCC, DCHS1, DCHS2, DCLK1, DCLRE1B, DCPH1, DCPS,
DCTD, DCTN5, DCTN6, DCTPP1, DCXR, DDO, DDR2, DDTL, DDX11, DDX11L2, DDX12P, DDX23, DDX42, DDX49, DDX50, DDX51, DDX54, DDX55, DDX59, DDX6, DDX60, DEAF1, DECR2, DEF8, DEMA1,
DENND2C, DENND3, DENND6B, DEPDC1, DEPDC1B, DEPDC5, DERL2, DERL3, DESI1, DET1, DEUP1, DEXI, DFFB, DGCR5, DGCR6, DGCR6L, DGKD, DGKE, DGKG, DGKI, DGKZ, DHCR7, DHDDS, DHDH, DHFR,
DHODH, DHPS, DHRS1, DHRS3, DHRS4, DHRS4L1, DHRS4L2, DHTKD1, DHX29, DHX30, DHX35, DHX38, DHX57, DIAPH3, DIDO1, DIP2A, DIPK1A, DIRAS2, DIRAS3, DIRC3, DIS3, DISC1, DISP2, DIXDC1, DLEU2L,
DLEU7, DLG5, DLGAP1, DLGAP5, DLL3, DLL4, DLX1, DLX2, DLX4, DLX6, DMAC2L, DMAP1, DMC1, DMD, DMGDH, DMKN, DMRT3, DNAAF19, DNAAF3, DNAAF4-CCPG1, DNAAF5, DNAAF8, DNAAF9, DNAH10, DNAH11,
DNAH12, DNAH6, DNAH8, DNAH9, DNAI7, DNAJB2, DNAJB9, DNAJC10, DNAJC12, DNAJC17, DNAJC18, DNAJC19, DNAJC27, DNAJC27-AS1, DNAJC28, DNAL1, DNASE1L1, DNER, DNLZ, DNM1P46, DNMT3A, DNPH1, DOC2A, DOC2B, DOCK1,
DOCK2, DOCK3, DOCK6, DOCK7, DOCK8, DOCK9, DOK1, DOK4, DOK7, DOLK, DOLPP1, DONSON, DORIP1, DPCD, DPF1, DPH2, DPH3, DPH5, DPH6, DPM1, DPP3, DPP7, DPP9, DPT, DPY19L2,
DPY19L2P2, DPY19L2P4, DPY19L3, DPY19L4, DPY30, DPYS, DPYSL2, DPYSL4, DPYSL5, DRAM2, DRC1, DRC2, DRC7, DRD1, DRD2, DRD4, DROSHA, DSCC1, DSN1, DST, DTD2, DTNBP1, DTWD2, DTX3, DTX3L,
DTYMK, DUOX1, DUOXA1, DUS1L, DUS2, DUS3L, DUSP10, DUSP2, DUSP23, DUSP26, DUSP28, DUSP4, DUT, DVL3, DXO, DYDC1, DYDC2, DYM, DYNC1I1, DYNLRB1, DYNLRB2, DYNLT3, DYSF, DZANK1, DZIP3,
E2F1, E2F2, E2F5, E2F8, EAF1, EAF2, EARS2, EBP, ECD, ECE2, ECH1, ECHDC3, ECI1, ECI2, ECT2L, EDA, EDEM2, EDF1, EDNRA, EDRF1, EEF1A1, EEF1B2, EEF1D, EEF1DP3, EEF1E1,
EEF1E1-BLOC1S5, EEF1G, EEF2, EEF2KMT, EEFSEC, EFCAB10, EFCAB13, EFCAB6, EFCAB7, EFCC1, EFEMP2, EFHC2, EFHD1, EFNA3, EFNA4, EFNA5, EFNB2, EFNB3, EFS, EFTUD2, EGF, EGFEM1P, EGFL6, EGFLAM, EGLN3,
EGOT, EGR1, EGR4, EHHADH, EIF1AD, EIF1AY, EIF2A, EIF2B1, EIF2B4, EIF2D, EIF2S1, EIF2S3, EIF3G, EIF3I, EIF3J, EIF3K, EIF4A3, EIF4E1B, EIF4E2, EIF5A2, EIF5B, EIF6, ELAVL1, ELAVL2, ELAVL4,
ELF1, ELL3, ELMO2, ELMOD1, ELMOD2, ELMOD3, ELOF1, ELOVL2, ELOVL3, ELOVL7, ELP2, ELP4, EMB, EMBP1, EMC1, EMC4, EMC7, EMC8, EMG1, EMID1, EML1, EML5, EMSY, EMX1, ENDOG,
ENDOV, ENHO, ENKD1, ENO4, ENPEP, ENPP1, ENPP4, ENPP5, ENSA, ENTPD3, ENTPD3-AS1, ENTPD5, ENTREP2, ENY2, EOGT, EOLA1, EP400, EPB41, EPB41L4A, EPC2, EPHA1, EPHA3, EPHA4, EPHB6, EPHX2,
EPHX4, EPM2A, EPO, EPOP, ERAL1, ERAP1, ERBB2, ERBB3, ERC1, ERCC2, ERCC3, ERCC6L, ERCC6L2, ERCC8, ERG, ERG28, ERGIC3, ERI1, ERI2, ERICH1, ERICH3, ERICH5, ERICH6, ERICH6B, ERLEC1,
ERLIN1, ERMAP, ERMARD, ERMN, ERMP1, ERO1B, ERP29, ERP44, ERVMER34-1, ESAM, ESCO2, ESPL1, ESR2, ESRP1, ESRP2, ESRRA, ESYT3, ETFA, ETFB, ETFDH, ETNK2, ETNPPL, ETS1, ETV2, ETV7,
EVI5L, EXD2, EXD3, EXO5, EXOC3, EXOC3-AS1, EXOC3L4, EXOC5, EXOSC1, EXOSC4, EXOSC5, EXOSC7, EXOSC9, EXPH5, EXTL1, F10, F3, FA2H, FAAH, FAAP100, FABP3, FADS6, FAF2, FAHD2A, FAHD2B,
FAIM, FAIM2, FAM111B, FAM114A2, FAM117A, FAM117B, FAM120A2P, FAM124A, FAM124B, FAM131B, FAM131C, FAM135A, FAM135B, FAM149B1, FAM151B, FAM161A, FAM161B, FAM162A, FAM162B, FAM163A, FAM167B, FAM168B, FAM171A2, FAM174C, FAM181B,
FAM184B, FAM185A, FAM201A, FAM204A, FAM216A, FAM220A, FAM221A, FAM221B, FAM222A, FAM228A, FAM229B, FAM241B, FAM24B, FAM24B-CUZD1, FAM27C, FAM3A, FAM43B, FAM47E-STBD1, FAM50B, FAM53A, FAM66B, FAM66D, FAM76A, FAM78B, FAM81A,
FAM86B1, FAM86C1P, FAM86C2P, FAM86EP, FAM86FP, FAM86HP, FAM89A, FAM90A1, FAM99B, FAN1, FANCA, FANCB, FANCC, FANCF, FANCI, FANCM, FARS2, FASN, FASTK, FASTKD3, FAT4, FAU, FAXC, FBF1, FBH1,
FBLL1, FBN2, FBRSL1, FBXL13, FBXL18, FBXL19-AS1, FBXL21P, FBXL22, FBXL6, FBXO16, FBXO17, FBXO2, FBXO25, FBXO27, FBXO32, FBXO39, FBXO4, FBXO45, FBXO47, FBXO48, FBXW10, FBXW10B, FBXW2, FBXW9, FCF1,
FCHO1, FCHSD1, FCRLA, FCSK, FDXACB1, FDXR, FEM1A, FEN1, FER, FER1L5, FERD3L, FERRY3, FFAR4, FGD6, FGF1, FGF10, FGF12, FGF13, FGF18, FGF22, FGFBP2, FGFR1OP2, FGFR4, FGGY, FHAD1,
FHIP1A, FHIP1B, FHIT, FHOD1, FHOD3, FIBCD1, FIBIN, FICD, FIGNL1, FILIP1, FIRRM, FKBP11, FKBP15, FKRP, FKTN, FLCN, FLII, FLJ16779, FLJ30679, FLJ36777, FLJ37035, FLJ44511, FLT1, FLT3, FLT4,
FLYWCH2, FMC1, FMO2, FMO4, FMO5, FMOD, FN3K, FN3KRP, FNDC3A, FNDC4, FOLH1, FOS, FOXA3, FOXD3, FOXF1, FOXG1, FOXJ1, FOXL1, FOXL2NB, FOXM1, FOXO4, FOXP2, FOXQ1, FOXRED1, FOXRED2,
FPGT, FPGT-TNNI3K, FPR1, FRA10AC1, FRAS1, FRAT2, FREM2, FREM3, FRG1BP, FRK, FRMD3, FRMD4B, FRMD8, FRMPD1, FRMPD4, FRRS1, FRRS1L, FRS3, FRY, FRZB, FSAF1, FSIP2, FSTL5, FTCDNL1, FTH1,
FTSJ3, FUBP3, FUCA1, FUZ, FZD10, FZD5, FZD7, FZD9, G0S2, G6PD, GAA, GAB1, GAB3, GABPA, GABPB2, GABRA2, GABRB2, GADD45G, GADL1, GAL, GALE, GALK2, GALNS, GALNT11, GALNT3,
GALNT7, GALNTL6, GAMT, GAN, GAPDH, GARIN5A, GART, GAS1, GAS2, GAS2L3, GASK1A, GATA3, GATAD2A, GATB, GATC, GATD3, GBGT1, GBP1P1, GBP3, GBP4, GBX1, GCA, GCC1, GCNT2, GCOM1,
GDAP1L1, GDF3, GDF6, GDF7, GDPD5, GEMIN4, GEMIN6, GEN1, GFER, GFM2, GFOD2, GFRA2, GFRA3, GGACT, GGCT, GGH, GGPS1, GGT1, GGT5, GHDC, GID8, GIMAP2, GIN1, GINM1, GINS2,
GINS3, GIPC1, GIPC2, GJA3, GJB3, GJC3, GKAP1, GLB1L2, GLB1L3, GLDC, GLI4, GLIPR2, GLIS1, GLIS3, GLMN, GLOD4, GLP1R, GLRA2, GLRA3, GLRB, GLRX5, GLS2, GLT8D1, GLUD2, GLYATL1,
GMCL1, GMDS, GMEB2, GMFB, GMIP, GMPPA, GMPPB, GMPR, GMPR2, GNA14, GNAO1, GNAO1-AS1, GNAQ, GNAS, GNAS-AS1, GNAZ, GNB1L, GNE, GNG10, GNG4, GNGT2, GNL3L, GNMT, GNPAT, GNPDA1,
GNPTG, GOLGA1, GOLGA2, GOLGA7B, GOLGA8A, GOLPH3L, GOLT1A, GON7, GORASP1, GOSR1, GOT1, GPALPP1, GPAM, GPAT3, GPATCH11, GPATCH4, GPBP1L1, GPC2, GPC3, GPC5, GPKOW, GPM6B, GPN1, GPN3, GPR107,
GPR135, GPR137C, GPR150, GPR153, GPR155, GPR157, GPR158, GPR161, GPR162, GPR25, GPR26, GPR27, GPR3, GPR37, GPR63, GPR75, GPR75-ASB3, GPR83, GPRASP3, GPRC5B, GPRIN1, GPRIN3, GPS1, GPSM1, GPX1,
GRAMD1A, GRAMD1B, GRAMD1C, GRAMD2A, GRB14, GREB1L, GRIA1, GRIA2, GRID1, GRIK1, GRIN3A, GRIP1, GRIPAP1, GRK3, GRK4, GRK6, GRM2, GRM3, GRM6, GRM7, GRM8, GRN, GRPEL1, GRTP1, GRWD1,
GSC, GSDMC, GSDMD, GSK3A, GSS, GSTCD, GSTM2, GSTM4, GSTM5, GSTZ1, GTF2E1, GTF2F1, GTF2F2, GTF2H1, GTF2H2C, GTF2H2C_2, GTF2H3, GTF2H5, GTF2IRD1, GTF2IRD2, GTF3C5, GTF3C6, GTPBP10, GTPBP3, GTPBP4,
GTSE1, GTSE1-DT, GUCD1, GUCY2D, GUSBP2, GUSBP4, GUSBP5, GYG2, GYS1, H2AC11, H2AC14, H2AC8, H2BC10, H2BC5, H2BC6, H2BC8, H2BC9, HAAO, HACD1, HACD2, HACD4, HADHA, HADHB, HAP1, HAR1B,
HAS2-AS1, HASPIN, HAUS4, HAUS5, HAX1, HBP1, HCAR1, HCCS, HCFC2, HCN1, HCRTR1, HDAC1, HDAC11, HDAC3, HDAC5, HDAC6, HDAC8, HDAC9, HDHD2, HDHD3, HEATR5B, HEBP2, HECTD2, HECW1, HELB,
HELLS, HELQ, HELZ, HELZ2, HENMT1, HERC2P2, HERC3, HERC5, HERC6, HES4, HES6, HEXIM2, HEY1, HFM1, HGS, HHEX, HHIP, HHIPL1, HIBADH, HID1, HIF1A-AS2, HIGD2A, HIGD2B, HILPDA, HINFP,
HIP1, HIRA, HIRIP3, INAVA, INKA2, INSYN2A, INTS11, INTS13, INTS15, KASH5, LIAT1, LINC02716, LINC02872, LINC02875, LINC02913, LINC03042, LRMDA, MCRIP1, MEIOC, METTL26, MIDEAS, MIMS1, MIR4453HG, MISO1, MRNIP,
MTNAP1, MTRFR, NALF1, NAXE, NDUFAF8, NIBAN2, NICOL1, NIPSNAP2, NKAPD1, NOCT, NOP53, ODR4, OTULINL, PAK6-AS1, PAX6-AS1, PAXX, PCOTH, PEX39, PGCKA1, PGGHG, PHAF1, PHETA1, PIMREG, POPDC1, POU2AF3,
PPDPFL, PRXL2A, PRXL2B, PSMA3-AS1, PSME3IP1, PUDP, QNG1, QTGAL, RAMAC, RBIS, RETREG1, RNF32-DT, RTL10, RUSF1, SACK1B, SACK1H, SGF29, SHISAL2A, SIRAL1, SLC71A1, SLEAR, SLF1, SLIRP-OT1, SPACA9, SPEN-AS1,
SPMIP4, SPOUT1, SPRING1, STUM, SVBP, TEDC2, TENT5B, TENT5C, TEPSIN, TIMCC, TIMM29, TLCD3A, TMEM121B, TMEM250, TMEM266, TMEM267, TMEM268, TOP6BL, TRMO, TSLIG3C, TWNK, UTP4, VCF1, VCF2, VMA22,
VPS35L, VPS50, WASHC2A, WASHC2C, WASHC3, YJU2, YJU2B, YWHAH-AS1, ZFTA, ZNF22-AS1, ZNG1A, ZNG1C, ZNG1E

Gene set: H3K4me3_Adipose Derived Mesenchymal Stem Cell Cultured Cells
